Neuroepithelial cell, Undefined
Homo sapiens, CellMarker 2.0

Cell Ontology: CL:0000098
Tissue: Undefined
Condition: normal

Marker genes (7):
- E-cadherin: company (PMID )
- HES1 (hes family bHLH transcription factor 1): company (PMID )
- HES3 (hes family bHLH transcription factor 3): company (PMID )
- Nestin: company (PMID )
- NOTCH1 (notch receptor 1): company (PMID )
- Occludin: company (PMID )
- SOX2 (SRY-box transcription factor 2): company (PMID )
